Organism: Mus musculus
Source: Mouse Genome Informatics, Mammalian Phenotype annotations of single-gene genotypes

Genes whose perturbation gives this phenotype (85):
- Acox1 (acyl-Coenzyme A oxidase 1, palmitoyl): Acox1<tm1Jkr>/Acox1<tm1Jkr> PMID:8798738
- Adk (adenosine kinase): Adk<tm1Bois>/Adk<tm1Bois> PMID:11997462
- Agpat2 (1-acylglycerol-3-phosphate O-acyltransferase 2): Agpat2<Gt(OST438470)Lex>/Agpat2<Gt(OST438470)Lex> PMID:21051554
- Ahr (aryl-hydrocarbon receptor): Ahr<tm1Bra>/Ahr<tm1Bra> PMID:8692887
- Aldob (aldolase B, fructose-bisphosphate): Aldob<tm1(KOMP)Vlcg>/Aldob<tm1(KOMP)Vlcg> PMID:25637246
- Arf6 (ARF GTPase 6): Arf6<tm1Yaka>/Arf6<tm1Yaka> PMID:16880525
- Arg1: Arg1<tm1Rki>/Arg1<tm1Rki> PMID:12052859
- Arhgap31 (Rho GTPase activating protein 31): Arhgap31<tm1.2Itl>/Arhgap31<tm1.2Itl> PMID:27270835; Arhgap31<tm1.1Itl>/Arhgap31<tm1.2Itl> PMID:27270835
- Asah1 (N-acylsphingosine amidohydrolase 1): Asah1<tm1Esc>/Asah1<+> PMID:11829492
- Atf4 (activating transcription factor 4): Atf4<tm1Tow>/Atf4<tm1Tow> PMID:11806972
- Bag3 (BCL2-associated athanogene 3): Bag3<tm1.1Jhl>/Bag3<tm1.1Jhl> PMID:18840758
- Bicc1 (BicC family RNA binding protein 1): Bicc1<jcpk-bpk>/Bicc1<jcpk-bpk> PMID:8887273; Bicc1<jcpk>/Bicc1<jcpk-bpk> PMID:8887273
- Bloc1s2 (biogenesis of lysosomal organelles complex-1, subunit 2): Bloc1s2<tm1.1(KOMP)Mbp>/Bloc1s2<tm1.1(KOMP)Mbp>
- Bpnt1 (3'(2'), 5'-bisphosphate nucleotidase 1): Bpnt1<tm1Yrk>/Bpnt1<tm1Yrk> PMID:23479625
- Bub1 (BUB1, mitotic checkpoint serine/threonine kinase): Bub1<tm1.1Tvd>/Bub1<tm1.1Tvd> PMID:19117986
- Cbfb (core binding factor beta): Cbfb<tm1Tok>/Cbfb<tm1Tok> PMID:8901586; Cbfb<tm1Ppl>/Cbfb<+> PMID:8929537; Cbfb<tm3Ppl>/Cbfb<+> PMID:20478528; 1 more
- Cbs (cystathionine beta-synthase): Cbs<tm1Unc>/Cbs<tm1Unc> PMID:7878023
- Ccbe1 (collagen and calcium binding EGF domains 1): Ccbe1<em1(IMPC)Mbp>/Ccbe1<em1(IMPC)Mbp>
- Col27a1 (collagen, type XXVII, alpha 1): Col27a1<em1(IMPC)Mbp>/Col27a1<em1(IMPC)Mbp>
- Cox5b (cytochrome c oxidase subunit 5B): Cox5b<tm2b(EUCOMM)Hmgu>/Cox5b<tm2b(EUCOMM)Hmgu>
- Cyp19a1 (cytochrome P450, family 19, subfamily a, polypeptide 1): Cyp19a1<tm1Esi>/Cyp19a1<tm1Esi> PMID:11070087
- Decr1 (2,4-dienoyl CoA reductase 1, mitochondrial): Decr1<tm1Jkh>/Decr1<tm1Jkh> PMID:19578400
- Dennd1a (DENN domain containing 1A): Dennd1a<em1Jgfu>/Dennd1a<em1Jgfu> PMID:30884041
- Dhfr (dihydrofolate reductase): Dhfr<orana>/Dhfr<orana> PMID:26830229
- Epo (erythropoietin): Epo<tm1Jae>/Epo<tm1Jae> PMID:7553874
- Epor (erythropoietin receptor): Epor<tm1Cos>/Epor<tm1Cos> PMID:8566749; Epor<tm1Jae>/Epor<tm1Jae> PMID:7553874; Epor<tm1Lizon>/Epor<tm1Lizon> PMID:8799165; 1 more
- Fah (fumarylacetoacetate hydrolase): Fah<tm1Mgo>/Fah<tm1Mgo> PMID:10518553
- Fen1 (flap structure specific endonuclease 1): Fen1<tm1Bhsh>/Fen1<tm1Bhsh> PMID:17283043
- Fli1 (Fli1 proto-oncogene, ETS transcription factor): Fli1<tm1Dkw>/Fli1<tm1Dkw> PMID:10891501
- Foxp3 (forkhead box P3): Foxp3<sf>/Y PMID:2320565
- Fubp1 (far upstream element (FUSE) binding protein 1): Fubp1<tm1.1Dlev>/Fubp1<tm1.1Dlev> PMID:26774856
- Gata1 (GATA binding protein 1): Gata1<tm1Mym>/Y PMID:9139715; Gata1<tm7Sho>/Gata1<tm7Sho> PMID:15895080; Gata1<tm7Sho>/Y PMID:15895080; 2 more
- Gimap5 (GTPase, IMAP family member 5): Gimap5<tm1Wlr>/Gimap5<tm1Wlr> PMID:18796632
- Gjb3 (gap junction protein, beta 3): Gjb3<tm1.1(KOMP)Vlcg>/Gjb3<tm1.1(KOMP)Vlcg>
- Hmgcs2 (3-hydroxy-3-methylglutaryl-Coenzyme A synthase 2): Hmgcs2<em1(IMPC)Tcp>/Hmgcs2<em1(IMPC)Tcp> PMID:35421611
- Idua (iduronidase, alpha-L): Idua<tm1Clk>/Idua<tm1Clk> PMID:9097952
- Katnb1 (katanin p80 (WD40-containing) subunit B 1): Katnb1<tm1a(EUCOMM)Hmgu>/Katnb1<tm1a(EUCOMM)Hmgu> PMID:25521379
- Kbtbd2 (kelch repeat and BTB (POZ) domain containing 2): Kbtbd2<m1Btlr>/Kbtbd2<m1Btlr> PMID:27708159
- Kitl (kit ligand): Kitl<Sl-20J>/Kitl<Sl-20J> PMID:12881302
- Klf1 (Kruppel-like transcription factor 1 (erythroid)): Klf1<tm1Nimr>/Klf1<tm1Nimr> PMID:7753194
- Klf2 (Kruppel-like transcription factor 2 (lung)): Klf2<tm1Ling>/Klf2<tm1Ling> PMID:9859212
- Kras (Kras proto-oncogene, GTPase): Kras<tm1Tyj>/Kras<tm1Tyj> PMID:9334313
- Lactb2 (lactamase, beta 2): Lactb2<Tg(Igh-Meis1)2770Amb>/Lactb2<Tg(Igh-Meis1)2770Amb> PMID:12374767
- Lep (leptin): Lep<m1Yst>/Lep<m1Yst> PMID:21151569
- Lig1 (ligase I, DNA, ATP-dependent): Lig1<m1Anu>/Lig1<m1Anu> PMID:23469164
- Lpin1 (lipin 1): Lpin1<fld>/Lpin1<fld> PMID:2050689
- Mapk14 (mitogen-activated protein kinase 14): Mapk14<tm1Mka>/Mapk14<tm1Mka> PMID:10943842
- Med16 (mediator complex subunit 16): Med16<tm1b(KOMP)Wtsi>/Med16<tm1b(KOMP)Wtsi>
- Mthfd2 (methylenetetrahydrofolate dehydrogenase (NAD+ dependent), methenyltetrahydrofolate cyclohydrolase): Mthfd2<tm1Rmk>/Mthfd2<tm1Rmk> PMID:12024029; Mthfd2<tm1b(EUCOMM)Wtsi>/Mthfd2<tm1b(EUCOMM)Wtsi>
- Myo18a (myosin XVIIIA): Myo18a<tm1b(KOMP)Wtsi>/Myo18a<tm1b(KOMP)Wtsi>
- Nadk2 (NAD kinase 2, mitochondrial): Nadk2<tm1a(EUCOMM)Wtsi>/Nadk2<tm1a(EUCOMM)Wtsi> PMID:28923496
- Neil1 (nei endonuclease VIII-like 1 (E. coli)): Neil1<tm1Rsld>/Neil1<tm1Rsld> PMID:16446448
- Nf1 (neurofibromin 1): Nf1<tm1Fcr>/Nf1<tm1Fcr> PMID:7926784
- Nfe2l1 (nuclear factor, erythroid derived 2,-like 1): Nfe2l1<tm1Ywk>/Nfe2l1<tm1Ywk> PMID:9501099
- Nodal (nodal growth differentiation factor): Nodal<tm1Mku>/Nodal<tm1.1Mku> PMID:11311163
- Npc1 (NPC intracellular cholesterol transporter 1): Npc1<m1N>/Npc1<m1N> PMID:15105438
- Nprl2 (NPR2 like, GATOR1 complex subunit): Nprl2<tm1.2Bpt>/Nprl2<tm1.2Bpt> PMID:26166573
- Nr1h3 (nuclear receptor subfamily 1, group H, member 3): Nr1h3<tm1.1Gstr>/Nr1h3<tm1.1Gstr> PMID:11238557; Nr1h3<tm1Djm>/Nr1h3<tm1Djm> PMID:9630215
- Nras (Nras proto-oncogene, GTPase): Nras<tm1.1Emfu>/Nras<tm1.1Emfu> PMID:22876308
- Pck1 (phosphoenolpyruvate carboxykinase 1, cytosolic): Pck1<tm1.2Mgn>/Pck1<tm1.2Mgn> PMID:10938127; Pck1<tm1Mgn>/Pck1<tm1.2Mgn> PMID:10938127
- Pip4k2c (phosphatidylinositol-5-phosphate 4-kinase, type II, gamma): Pip4k2c<tm1b(KOMP)Wtsi>/Pip4k2c<tm1b(KOMP)Wtsi> PMID:27313209
- Pkmyt1 (protein kinase, membrane associated tyrosine/threonine 1): Pkmyt1<em1(IMPC)J>/Pkmyt1<em1(IMPC)J>
- Plaat3 (phospholipase A and acyltransferase 3): Plaat3<tm1.1Hsul>/Plaat3<tm1.1Hsul> PMID:19136964
- Raf1 (Raf1 proto-oncogene, serine/threonine kinase): Raf1<tm1Bacc>/Raf1<tm1Bacc> PMID:11296228
- Relb (Relb proto-oncogene, NFKB subunit): Relb<Tg(H2-K1/GH1)106Bri>/Relb<Tg(H2-K1/GH1)106Bri> PMID:1443055; Relb<shep>/Relb<shep>
- Rexo1 (REX1, RNA exonuclease 1): Rexo1<em1(IMPC)J>/Rexo1<em1(IMPC)J>
- Runx1 (runt related transcription factor 1): Runx1<tm1Dow>/Runx1<tm1Dow> PMID:8565077; Runx1<tm2Dow>/Runx1<+> PMID:9558367; Runx1<tm1.1Gss>/Runx1<tm1.1Gss> PMID:20035012; 1 more
- Sec61a1 (SEC61 translocon subunit alpha 1): Sec61a1<m1Gek>/Sec61a1<m1Gek> PMID:19934005
- Senp1 (SUMO1/sentrin specific peptidase 1): Senp1<tm1.1Wami>/Senp1<tm1.1Wami> PMID:20457756
- Sin3b (transcriptional regulator, SIN3B (yeast)): Sin3b<tm1.2Rdp>/Sin3b<tm1.2Rdp> PMID:18332431
- Sirt7 (sirtuin 7): Sirt7<tm1Fwa>/Sirt7<tm1Fwa> PMID:24210820
- Slc19a1 (solute carrier family 19 (folate transporter), member 1): Slc19a1<tm1Gold>/Slc19a1<tm1Gold> PMID:11266438
- Slc20a1 (solute carrier family 20, member 1): Slc20a1<tm1.2Lbek>/Slc20a1<tm1.2Lbek> PMID:20161774
- Slc22a5 (solute carrier family 22 (organic cation transporter), member 5): Slc22a5<jvs>/Slc22a5<jvs>
- St14 (suppression of tumorigenicity 14 (colon carcinoma)): St14<tm1.1(KOMP)Vlcg>/St14<tm1.1(KOMP)Vlcg>
- Stat5b (signal transducer and activator of transcription 5B): Stat5b<tm1Hwd>/Stat5b<tm1Hwd> PMID:9207075
- Sufu (SUFU negative regulator of hedgehog signaling): Sufu<tm1b(KOMP)Wtsi>/Sufu<tm1b(KOMP)Wtsi>
- Tcea1 (transcription elongation factor A (SII) 1): Tcea1<tm1Skmz>/Tcea1<tm1Skmz> PMID:16581793
- Tgfbr3 (transforming growth factor, beta receptor III): Tgfbr3<em1(IMPC)Mbp>/Tgfbr3<em1(IMPC)Mbp>
- Tmem14c (transmembrane protein 14C): Tmem14c<Gt(E295C12)Wrst>/Tmem14c<Gt(E295C12)Wrst> PMID:25157825
- Ttc7 (tetratricopeptide repeat domain 7): Ttc7<fsn-Jic>/Ttc7<fsn-Jic> PMID:16093647
- Tysnd1 (trypsin domain containing 1): Tysnd1<tm1.1Arte>/Tysnd1<tm1.1Arte> PMID:23459139
- Vps26c (VPS26 endosomal protein sorting factor C): Vps26c<em1(IMPC)J>/Vps26c<em1(IMPC)J>
- Zfp36l2 (zinc finger protein 36, C3H type-like 2): Zfp36l2<tm2Pjb>/Zfp36l2<tm2Pjb> PMID:19633199
- Zfpm1 (zinc finger protein, multitype 1): Zfpm1<tm1Sho>/Zfpm1<tm1Sho> PMID:9553047; Zfpm1<tm2Sho>/Zfpm1<tm2Sho> PMID:9553047

Phenotype: pale liver
liver lacking normal coloration, often refers to bloodless condition
Identifier: MP:0000603
Parent terms: is a abnormal liver morphology
